Organism: Homo sapiens
Source: Harmonizome dataset DisGeNET Gene-Disease Associations
Set type: disease
Association: gene-disease associations curated from genetic association studies
Measurement: genetic association by data aggregation from genome-wide association and other genetic association studies

Genes (99):
MPO HPGDS PPP1R11 EPO NFE2L2 ALB GAPDH HLA-F SOD1 CYBRD1 APOE TFRC HAMP GNPAT TFR2 ALDH2 GSTP1 TNF SMAD1 PGF BMAL1 GAST IREB2 CFTR MMP3
BMP2 HMOX1 PCSK7 B2M TRIM31 HLA-A GDF15 FUT2 AGTR1 CCL2 TMPRSS6 ALAD ELANE HFE FXN ZKSCAN8 SLC11A2 ATP7B ALAS2 UROD SMAD7 UBE2D1 COX8A BMP6 FTH1
AKR1D1 HEPH CYLD SHBG ACO1 SOD2 MMP2 BTBD9 MCIDAS SLC46A1 FADS2 SERPINA1 TF IL10 GC TIMP1 HP TP53 NAT2 GAB3 GABPA HJV GNRH1 IL6 ADIPOQ
MDM2 NUP42 IGFALS BCO1 SLC40A1 F5 UBL3 CALR S100A9 FOXC2 MMP1 CD68 GPT FTL EAF2 SUCNR1 TLR4 HLA-B CTNNB1 NMBR PIEZO1 CP IFNG TNMD

Gene set: Hemochromatosis
A metal metabolism disorder characterized by the accumulation of iron in various organs of the body. (Human Disease Ontology, DOID_2352)
Link: https://www.disgenet.org/browser/0/1/0/C0018995
